Choroideremia
Caenorhabditis elegans, Alliance of Genome Resources disease annotations

An X chromosome-linked abnormality characterized by atrophy of the choroid and degeneration of the retinal pigment epithelium causing night blindness.

Identifier: DOID:9821
Synonyms: CHM; choroideremias; progressive choroidal atrophy; progressive tapetochoroidal dystrophies; progressive tapetochoroidal dystrophy; TCD
Parent terms: is a X-linked monogenic disease; is a choroid disease; is a retinal degeneration; is a Hereditary Eye Diseases
Evidence codes: IEA electronic annotation

Associated genes (1):
- rep-1 (Rab proteins geranylgeranyltransferase component A 1): implicated via orthology, IEA based on CHM (Hsa), Chm (Mmu), chm (Dre)
